negative regulation of lymphoid progenitor cell differentiation
Sus scrofa, Gene Ontology annotations

Any process that stops, prevents or reduces the frequency, rate or extent of lymphoid progenitor cell differentiation.

Identifier: GO:1905457
Synonyms: down regulation of lymphoid progenitor cell differentiation; down-regulation of lymphoid progenitor cell differentiation; downregulation of lymphoid progenitor cell differentiation
Parent terms: is a negative regulation of hematopoietic progenitor cell differentiation; is a regulation of lymphoid progenitor cell differentiation
Regulates: negatively regulates lymphoid progenitor cell differentiation
Child terms with annotated genes: negative regulation of pro-B cell differentiation (2)
Aspect: biological process
Evidence codes: IEA electronic annotation

Genes annotated directly (1):
- PCID2 (PCI domain containing 2): involved in, IEA

Further genes annotated to more specific terms (2):
HES1, NOTCH1
